microRNA set: CTD-2270L9.4
Species: Homo sapiens
Database: miEAA, NPInter mature

microRNAs (1):
hsa-miR-106a-3p
